Organism: Homo sapiens
Source: Harmonizome dataset HPO Gene-Disease Associations
Set type: phenotype
Association: gene-phenotype associations by mapping disease genes to disease phenotypes
Measurement: association by data aggregation

Genes (7):
FAH, MAT1A, SKIC3, SLC25A13, ADK, GNMT, AHCY

Gene set: hypermethioninemia
An amino acid metabolic disorder that involves an excess of the amino acid methionine, in the blood. This condition can occur when methionine is not broken down properly in the body. (Human Disease Ontology, DOID_0050544)
Link: http://compbio.charite.de/hpoweb/showterm?id=HP:0003235
